DH domain binding (GO:0097161)
Homo sapiens, miEAA, GO Annotations indirect mature

microRNAs (74):
hsa-let-7a-5p hsa-let-7b-5p hsa-let-7c-5p hsa-let-7d-5p hsa-let-7e-5p hsa-let-7f-5p hsa-let-7g-5p hsa-let-7i-5p hsa-miR-106a-5p hsa-miR-106b-5p hsa-miR-10a-5p hsa-miR-10b-5p hsa-miR-1255a hsa-miR-1255b-5p hsa-miR-130b-3p hsa-miR-132-3p hsa-miR-143-5p hsa-miR-17-5p hsa-miR-1911-3p hsa-miR-202-3p hsa-miR-204-5p hsa-miR-20a-5p hsa-miR-20b-5p hsa-miR-21-5p hsa-miR-211-5p
hsa-miR-22-5p hsa-miR-3124-3p hsa-miR-3129-3p hsa-miR-3180-5p hsa-miR-320a-3p hsa-miR-335-5p hsa-miR-3609 hsa-miR-361-5p hsa-miR-3937 hsa-miR-4275 hsa-miR-4277 hsa-miR-4436b-5p hsa-miR-4446-5p hsa-miR-4458 hsa-miR-4500 hsa-miR-4645-5p hsa-miR-4673 hsa-miR-4733-3p hsa-miR-4735-5p hsa-miR-4755-5p hsa-miR-4796-3p hsa-miR-490-5p hsa-miR-498-5p hsa-miR-5006-3p hsa-miR-5011-3p
hsa-miR-505-3p hsa-miR-519a-3p hsa-miR-519b-3p hsa-miR-519c-3p hsa-miR-519d-3p hsa-miR-526b-3p hsa-miR-548ah-5p hsa-miR-548ao-5p hsa-miR-548ax hsa-miR-548az-5p hsa-miR-548t-5p hsa-miR-5583-5p hsa-miR-5584-3p hsa-miR-592 hsa-miR-597-5p hsa-miR-605-5p hsa-miR-623 hsa-miR-6744-5p hsa-miR-676-5p hsa-miR-6832-3p hsa-miR-7844-5p hsa-miR-92a-3p hsa-miR-93-5p hsa-miR-98-5p
